mammary epithelium
Homo sapiens, Harmonizome dataset TISSUES Text-mining Tissue Protein Expression Evidence Scores

The human breast epithelium is a branching ductal system composed of an inner layer of polarized luminal epithelial cells and an outer layer of myoepithelial cells that terminate in distally located terminal duct lobular units (TDLUs). (BRENDA Tissue and Enzyme Source Ontology, BTO_0001430)

Set type: tissue
Association: protein-tissue associations from automated text-mining of biomedical literature
Measurement: association by text-mining

Genes (1038):
CSN2, CSN1S1, ERBB2, STAT5A, LALBA, ESR1, CCND1, PGR, BRCA1, PRL, PRLR, AKT1, CDH1, INS, TP53, IGF1, TGFB1, EGFR, AREG, ERBB3, CEBPD, JAK2, LTF, STAT3, HRAS,
ERBB4, STAT5B, NMU, CDKN1A, GPAT4, MFGE8, SMAD2, MMP3, FN1, SRC, ELF5, CDK2, SERPINB1, FASN, CD44, CSN3, ACACA, IGFBP3, MTOR, IGFBP5, PTHLH, PLIN2, TGFBR2, CEBPB, ZEB1,
HEATR6, MTA3, RAC3, PDPK1, NR3C1, ILK, SLC2A12, PTEN, RAC1, MUC1, BAX, MYC, KRT14, PTK6, FABP3, ID1, ZHX2, CDK4, ID2, SREBF1, CASP3, ETV4, BCL2L11, CD24, TJP1,
KRT8, ZEB2, CAV1, FGF1, NOTCH1, STAT1, NOTCH4, FGF7, PLAU, TNC, IRS1, S100A7, ARHGAP5, MDM2, GRB2, FGFR2, PPARG, CDKN2A, MMP12, HGF, KRT18, TF, CDH2, GAS1, PTPN12,
MAGED2, PTGS2, ESR2, BRCA2, GATA3, LEP, HNF4A, BTN1A1, PCNA, PAK1, SGK1, SLC2A8, TBX3, MMP2, SDC1, SCD, SMYD4, CDC42, PTPN11, ZNF668, AHR, TLK2, H3-7, TGM7, TMEM37,
H3-3B, H3-3A, SND1, JUN, INSR, PEAK1, PNCK, TRAF4, NOG, ATP2B2, CDKN1B, TAS2R20, PIN1, WNT3A, WNT5A, PADI2, CYP1B1, SMAD3, PIK3CA, CCN6, ITGB3, PTPRD, PLG, CLDN3, GH1,
SLC30A4, EIF4EBP1, SULT1E1, KLK10, CLU, TNF, IGFBP2, CD36, KRT5, AKT2, WNT1, RSPO2, IGF1R, MET, TERT, TGFBR1, PIGR, GJB2, FOXA1, FGF2, SLC30A2, FOXQ1, PRG1, IER3, FOS,
HILPDA, DDR1, ING1, TICAM2, SPP1, CASD1, DGAT1, SLC2A1, BCL2L1, MUC4, TFAP2A, IL6, GAB2, MAPK3, FGFR1, LRP5, MED1, SFRP1, UXT, CRIPTO, MAGI1, ITGB4, SMARCD3, TLE4, CPEB1,
ZNF703, BECN1, EPHB4, PLA2G4B, JMJD7-PLA2G4B, RB1, BIRC5, LEPR, MMP9, IQGAP1, TNFSF11, RPS6, MAPK8, TNS1, TGFB3, VAV2, STK11, ITGB1, TGFB2, SCARB2, YY1, ESPL1, POU2F1, SCGB2A2, EPHA2,
WNT10B, GPAM, CYP1A1, SLC39A11, ITGB8, USP6, ALB, EREG, ITGB6, ELF3, LRP6, CDC25A, MMP14, SELENOS, CASP8, EIF3E, BTC, PPM1L, ZFYVE9, VDR, ATF4, SNCG, EFNB2, ZNF350, INSIG1,
ATM, GHR, DAB2, ITGB7, SYK, RARS1, CTSD, SFN, TLR2, CXCL8, MAPK14, CXCL3, MED30, RHOU, OSGIN1, SERPINE1, PARP1, TLR4, TRIO, OCLN, CLDN4, HOXA1, TWIST1, FBXO10, SAA1,
STX2, TAS2R10, PTPN23, CLDN7, RRAS2, CSF1R, SOCS3, ARFGAP2, CSK, IGF2, CBX6, AKT3, PRKCE, CSH1, ST14, OVOL2, MAPK15, SMAD4, GJA1, BCL2, TGM2, RPS21, MMP7, SCARB1, ATP2C2,
USP32, FGF3, IL1B, RBP1, RPS6KB1, CSH2, ACTR1A, SLC29A3, TSEN2, PTK2, GAS2, BMI1, FGF10, CASR, EZH2, SDC2, CDK6, AEBP1, PIAS4, TNFSF10, TGM3, S100A12, GSK3B, TPH1, DDIT3,
KEAP1, LOX, PRKN, CCNB1, ANKRD42, NRG3, INTS1, PLK4, RNF40, HTATIP2, SERPINB5, ACTB, LATS2, ERRFI1, DEAF1, FOXC1, TAP1, SLC27A6, KRT19, CYP27B1, GAB1, UGCG, LDB1, LAMTOR3, GALNT6,
WNT7B, BIRC2, SMARCA4, RUNX2, PTCH1, THRSP, SIX1, MAD1L1, ACTG1, GLB1, CST6, ZNF217, NPTN, KRT6A, FYN, RSPO1, TGOLN2, BMF, GAPDH, PKN1, JUND, ENAH, DAG1, NID1, MGAT5,
CTNNB1, IRS2, MSX2, CFTR, CITED4, ALX4, NOTCH2NLA, ARHGAP44, HECW1, NOTCH2, CREBBP, VCL, MERTK, GC, HBEGF, NPM3, PIP, ARHGAP31, GNAS, AMFR, WWTR1, PHF19, WNT6, MSI1, PAK4,
GSTA3, MUCL1, KMT5B, CSPP1, DNTT, GSTA4, LTB4R2, GSTA2, FGFBP2, BTG2, SLC31A1, AXIN2, GSTA1, IRF1, LEF1, WIPF1, FMNL3, B4GALT6, CCNA2, PARD6A, PLIN3, TSC22D1, ATG7, YEATS4, TDRD6,
ARHGEF11, CLDN1, PTPN1, AXIN1, SAA2, PTN, HUNK, XDH, TFPI, NUMA1, STMN1, DVL3, KLF4, DKK3, TYRO3, WNT9B, DNAH8, ESRRG, PSMA5, MKI67, MAP2K1, BLCAP, PRKAR2B, EIF2S1, RND3,
RALA, NEK2, FBXW7, TRPS1, PNPLA2, TIMP1, TJP3, BAG1, IGSF5, CCN2, DLX2, HERPUD1, USP15, ALDH1A3, PIAS3, STAT6, CARD17P, TFF1, LNX1, USP28, EIF2AK3, NFKBIA, PTPN3, CASP14, PLIN1,
CD151, CCND2, LRP2, SEPTIN9, NFIB, LIMD1, RELA, MIR221, CELF1, ERLIN2, WNT5B, BUB1B, PTPN14, KMT5C, EFL1, PHYH, PADI3, SLC39A7, DKK1, DNMT1, HNRNPAB, TSC2, CA6, TPX2, RPL9,
NRIP1, NEDD9, SNAI3, DSP, PDGFRB, LGALS7B, PTS, AR, CENPH, MRTFA, PRP4K, NRG1, SRRM2, WNT2, FADD, SFRP2, LMO4, SMO, FNDC3B, BCL2A1, CCN5, ERBIN, TNFRSF11A, TLK1, MMP11,
PXN, DCP2, SMAD5, NR1H3, TRIM16, ST3GAL1, CITED2, OSM, RELB, PSMC6, RSU1, HMGA2, SLC25A14, XRCC6, SLC39A5, USF2, DYNLL1, MIR203A, LGALS3, CDKN1C, ADAM15, DEFA5, S100A8, AP2B1, TRPM6,
BARD1, NDST1, ADAM17, ALDH1A1, GSN, MT1A, STK4, BCL9L, OSMR, SACK1B, HNMT, ZC3HAV1L, NME1-NME2, SIPA1L1, NME2, TCIM, LTBP4, ARSH, CDC25C, SACK1C, SACK1E, SACK1D, FBXL14, CCNH, MCM7,
CHKA, EIF3A, GALNT17, AKR1C1, GMNN, ETS1, SEPTIN11, AKIP1, FBXO22, TAFA4, P4HA2, CSF2RB, EPB41L5, MCM2, PHF3, CALML5, UQCRC2, BIRC3, ESRP2, EHF, KIF14, SNIP1, SACK1A, DUSP3, RPL29,
METTL9, RTKN, TTK, GPR161, RCN2, SEPTIN5, PCNT, DAXX, FOSL1, EPSTI1, UBE3A, MNDA, CASP9, RHOB, PTPA, CCN4, TOPORS, AKR1C2, PTH1R, H2AX, ANXA5, LSM1, CAPN11, CDC7, PAWR,
CUL4A, SPINT1, GADD45A, PIAS1, TAFA1, CHKB, SRGAP2, PLEKHG5, CRABP2, ETS2, HGFAC, COL12A1, MTG1, TCN1, TAB1, VRK1, CTNNAL1, SULT1C4, PHB1, RFLNB, TINF2, CCNE1, ATP1A1-AS1, RBFOX2, SDHB,
MGAT4B, SERTAD3, SUZ12, ZNF143, ITPKA, PGM5, KLF8, MICU1, TPK1, ARHGAP35, IGFBP7, CCNA1, INPP4B, EIF4E, COL8A1, ARSB, BCL2L2, LRPAP1, CDK1, TMX2, CALM3, CALM2, CYP2S1, STX8, CALM1,
FOXC2, TFG, SMAD7, GPER1, SORBS2, AJUBA, DDIT4L, STS, CHST11, REST, CHFR, AKR1B10, CHMP1A, CENPF, TSPAN2, RPL27, BAP1, FAIM2, RAB11FIP1, ZNF146, PLK1, SKIL, FAM3C, PES1, IFNA13,
TADA3, ADGRG2, RAP1GAP, NRARP, SEC62, EEF1B2, MAP1LC3B, MCRIP2, BRAP, PFDN4, CDC6, LTBP3, ATP5PO, LTBP2, SQSTM1, ALDH3A1, SNX9, ABI3, TDH, CEP55, NDUFS3, RARB, YES1, SMG1, DES,
MAD2L1P1, KNL1, KHDRBS1, PYGO2, CUL1, DDX3X, MIR130B, GPN3, SNAI2, LCTL, BMPR2, STX6, GREM1, RASD1, UNC13B, EPCAM, EMP3, NDRG1, PCBP2, STN1, GRHL2, SKP2, SOX4, TNFRSF10D, SRF,
ACVR1, UIMC1, CBX7, TNFRSF10C, PDGFD, MMP10, CLSPN, SOCS6, EMSY, MAD2L1, SENP1, ACTA2, EPOR, AKAP4, CD177, BAG4, CDK7, PPP2CA, DVL1, RARG, MYLK3, FOXP2, CDC45, MT1H, PRDM1,
MAGEA12, KRT17, SLC30A1, ST8SIA1, OXTR, PRDX1, RIN1, RPA2, SRGAP3, ZNFX1, SNAI1, CHEK1, BMP1, ADAM12, ESRP1, SLC6A20, RPL19, EEF1A1P6, ACVR2A, MAP2K3, GPRC5A, VAMP3, SUMO1, CUBN, WNT9A,
CASP7, CYFIP2, NDUFAB1, WASH6P, GJB5, AKR1C3, MAP4, KAT7, MGAT3, MYOCD, POLD3, SRD5A1, ITGB5, COL4A2, CDIPT, PRDX2, CPEB2, OSR2, GPR4, RUNX3, IKBKE, ISLR, VEGFA, SRSF6, GALNS,
HSD3B2, GPR68, FRS2, SOCS1, AKR1B1, PPP6C, PPP5C, PPP3CC, S100A6, PPP2CB, TRAF2, NCOA2, CTNND1, PPEF1, ITGA1, COX7C, PPP1CB, TXNIP, TBX18, CNTN5, SNAP23, PARVA, PPP3CB, PPP1CC, CASP4,
DEK, E2F5, GTF2I, FGF4, PPP3CA, TXN2, MTA1, TACSTD2, SATB1, IDS, PPP4C, SRD5A2, LGALS7, PPP1CA, SKI, BMP5, CAMK2B, LIG1, ZYX, CCN1, LPAR2, AK6, FEN1, CIB1, MDH2,
PTTG1, HTRA1, MDH1, SLC25A16, PRDX6, MYLK, CTSS, ARHGAP1, ACKR5, RSPO3, CDH11, ACVR1B, MCRS1, VCP, BBS9, SP1, LOXL2, FSCN3, BCAS1, LRRK2, FSCN2, FDFT1, DHRS4, KCNA2, TRIM22,
P2RY2, SOD2, CISH, ARSA, SUGP1, ALCAM, RAD17, TRAF3, EGLN1, MAN2C1, ITPR3, KCNA5, YBX1, TCN2, TAS2R38, SULT1A2, MYL6, DIAPH3, EGR1, FERMT1, KCNA1, LYPLA1, SULT2B1, HOXB7, CASP2,
EBF2, FGFR4, WNT16, RFC3, AHNAK, SCNN1A, TRIM27, CR1, PKD1P6, RXRB, SPRR1B, HEY1, SLC6A14, CAMK2G, LRP1B, EIF2B2, POT1, MAGED1, CLDN9, PCDH10, LAMA3, AK5, CKS1B, CHRFAM7A, USP2,
NUP88, ROCK1, DLL3, EEF1A1, SKP1, RAC2, IGFBP6, FAT4, RNMT, TFAP2C, ORAI1, PRKD1, XIAP, SLC19A2, HDAC1, CXCL11, RLIM, MIRLET7C, SUMO3, PARD6B, PLA2R1, FXYD3, EPHB2, EYA3, MAPK1,
INCENP, ECT2, GEN1, MAGT1, RNF41, MEMO1, MIR10A, ELOVL6, ATF3, MMP25, FZD10, DGKZ, MAML1, SMURF2, MMP13, CTSC, ACSS2, SRRM1, BMP4, S100A4, KAT5, TACC2, FABP4, NOTCH3, HAS2,
PLEKHB1, DLX4, RAD21, PARVB, CAV2, ACIN1, TXN, RASA1, BMPR1A, SUMO2, CEL, RAPH1, TLN1, HPRT1, FAP, FGFBP1, NOD1, WEE1, KDM4B, ST6GALNAC2, MIR27B, RBPJ, RDH5, TBX2, FZD9,
EPB41, IRF6, MIR93, IRX2, WNT3, MAPT, CRK, BIN1, CAPN2, WNT8B, KRT6B, KDM5B, SPRR2A
